Relations of Homo sapiens CALHM3 in MSigDB transcription factor motif sets, through Pathway Commons

CALHM3 has its expression controlled by RUNX1.